# RETINITIS PIGMENTOSA

Organism: Homo sapiens
Source: Enrichr library GWAS Catalog 2025
Set type: genes mapped to variants associated with a trait
Resource: https://www.ebi.ac.uk/gwas

Genes (21):
- ALMS1 (ALMS1 centrosome and basal body associated protein)
- CAMK2A (calcium/calmodulin dependent protein kinase II alpha)
- CPNE4 (copine 4)
- DNAAF5 (dynein axonemal assembly factor 5)
- DTX1 (deltex E3 ubiquitin ligase 1)
- EGR4 (early growth response 4)
- EYS (EGF-like photoreceptor maintenance factor)
- FSTL5 (follistatin like 5)
- HAAO (3-hydroxyanthranilate 3,4-dioxygenase)
- ITPR2 (inositol 1,4,5-trisphosphate receptor type 2)
- NOC3L (NOC3 like DNA replication regulator)
- NPY (neuropeptide Y)
- NT5C1B-RDH14 (NT5C1B-RDH14 readthrough)
- OAS2 (2'-5'-oligoadenylate synthetase 2)
- PLPP3 (phospholipid phosphatase 3)
- RPL28 (ribosomal protein L28)
- SEMA3A (semaphorin 3A)
- SGCZ (sarcoglycan zeta)
- STC2 (stanniocalcin 2)
- STK31 (serine/threonine kinase 31)
- XKR4 (XK related 4)
